R7BL
Caenorhabditis elegans, Alliance of Genome Resources curated wild-type expression

Post-embryonic cell of pedigree TL.apappapa, male sensory rays, neuron, darkly staining tip, open to outside.

Identifier: WBbt:0004001
Synonyms: TL.apappapa
Parent terms: is a post-embryonic cell; is a R7B; part of ray 7 left

Genes expressed here (31):
- bbs-5 (BBSome complex member bbs-5): (Nematoda Life Stage, in situ reporter) PMID:15137946
- stam-1 (Signal transducing adapter molecule 1): (Nematoda Life Stage, in situ reporter) PMID:17581863
- che-13 (Intraflagellar transport protein che-13): (Nematoda Life Stage, in situ reporter) PMID:12651157
- bbs-8 (Tetratricopeptide repeat protein 8): (Nematoda Life Stage, in situ reporter) PMID:14520415
- pkd-2 (Polycystin-2): (Nematoda Life Stage, in situ reporter) PMID:15563610; (Nematoda Life Stage, in situ reporter) PMID:18261976; 5 more
- cwp-5 (Coexpressed With Polycystins): (Nematoda Life Stage, in situ reporter) PMID:20223935
- arl-13 (ADP-ribosylation factor-like protein 13B): (Nematoda Life Stage, in situ reporter) PMID:15314642
- mec-6 (Mechanosensory abnormality protein 6): (Nematoda Life Stage, in situ reporter) PMID:12478294
- mab-20 (Semaphorin-2A): (Nematoda Life Stage, in situ reporter) PMID:10648234
- lov-1 (Location of vulva defective 1): (Nematoda Life Stage, in situ reporter) PMID:15563610; (Nematoda Life Stage, in situ reporter) PMID:10517638
- unc-130 (Forkhead box protein unc-130): (Nematoda Life Stage, in situ reporter) PMID:11018016
- che-2 (WD_REPEATS_REGION domain-containing protein): (Nematoda Life Stage, in situ reporter) PMID:10518500
- klp-6 (Kinesin-like protein): (Nematoda Life Stage, in situ reporter) PMID:15753033
- osm-5 (Intraflagellar transport protein 88 homolog): (Nematoda Life Stage, immunohistochemistry) PMID:11290289; (Nematoda Life Stage, in situ reporter) PMID:11290289
- ins-2 (putative insulin-like peptide beta-type 2): (Nematoda Life Stage, in situ reporter) PMID:11274053
- flp-17 (FMRF-Like Peptide): (Nematoda Life Stage, in situ reporter) PMID:15081363
- mab-3 (Protein male abnormal 3): (Nematoda Life Stage, in situ reporter) PMID:11003845
- ldb-1 (LIM domain-binding protein 1;LIM interaction domain-containing protein): (Nematoda Life Stage, in situ reporter) PMID:10993673
- osm-9 (Ion transport domain-containing protein): (Nematoda Life Stage, in situ reporter) PMID:18037411
- osm-12 (BBSome complex member bbs-7): (Nematoda Life Stage, in situ reporter) PMID:14520415
- arl-6 (ADP-ribosylation factor-like protein 6): (Nematoda Life Stage, in situ reporter) PMID:15314642
- flp-6 (QQDSEVEREMM): (Nematoda Life Stage, in situ reporter) PMID:15081363
- bbs-2 (BBSome complex member bbs-2): (Nematoda Life Stage, in situ reporter) PMID:14520415
- ceh-13 (Homeobox protein ceh-13): (Nematoda Life Stage, in situ reporter) PMID:12812794
- sop-3 (Mediator complex subunit 1;Mediator of RNA polymerase II transcription subunit 1.1): (Nematoda Life Stage, in situ reporter) PMID:11171401
- flp-5 (GAKFIRF-amide): (Nematoda Life Stage, in situ reporter) PMID:15081363
- nphp-4 (uncharacterized protein): (Nematoda Life Stage, in situ reporter) PMID:15817158
- nphp-1 (Nephrocystin-1-like protein): (Nematoda Life Stage, in situ reporter) PMID:15817158
- eat-20 (Abnormal pharyngeal pumping eat-20): (Nematoda Life Stage, immunohistochemistry) PMID:10655217
- bbs-1 (BBSome complex member BBS1): (Nematoda Life Stage, in situ reporter) PMID:14520415
- atp-2 (ATP synthase subunit beta, mitochondrial): (Nematoda Life Stage, in situ reporter) PMID:15563610
